nuclear cataract
Rattus norvegicus, Rat Genome Database, Mammalian Phenotype annotations

a lens opacity located in the dense, central part of the lens

Identifier: MP:0010254
Synonyms: hard cataracts; nuclear cataracts; nuclear opacity
Parent terms: is a cataract

Genes whose perturbation gives this phenotype (1):
- Gja8 (gap junction protein, alpha 8): PMID:18470322
